Delta14-sterol reductase activity
Schizosaccharomyces pombe, Gene Ontology annotations

Catalysis of the reaction: NADP+ + 4,4-dimethyl-5-alpha-cholesta-8,24-dien-3-beta-ol = NADPH + H+ + 4,4-dimethyl-5-alpha-cholesta-8,14,24-trien-3-beta-ol.

Identifier: GO:0050613
Synonyms: C-14 sterol reductase activity; D14-sterol reductase activity; sterol C-14 reductase activity
Parent terms: is a oxidoreductase activity, acting on the CH-CH group of donors, NAD or NADP as acceptor
Aspect: molecular function
Evidence codes: IBA biological aspect of ancestor; IEA electronic annotation; ISS sequence or structural similarity

Genes annotated directly (1):
- erg24 (C-14 sterol reductase Erg24): enables, IEA; ISS; IBA
